GO term: chemokinesis
Species: Dictyostelium discoideum
Database: Gene Ontology annotations
Description: A response by a motile cell to a soluble chemical that involves an increase or decrease in speed (positive or negative orthokinesis) or of frequency of movement or a change in the frequency or magnitude of turning behavior (klinokinesis).
Identifier: GO:0042466
Parent terms: is a kinesis
Aspect: biological process
Evidence codes: IMP mutant phenotype

Genes annotated directly (1):
- DDB_G0277237 (hypothetical protein): acts upstream of or within, IMP PMID:24128258
